chemical compound accumulation: decreased (monounsaturated fatty acid)
Saccharomyces cerevisiae S288C, Saccharomyces Genome Database phenotype annotations

Parent terms: is a chemical compound accumulation: decreased

Genes whose perturbation gives this phenotype (1):
- MGA2 (Mga2p): null, classical genetics, unsaturated fat index is reduced relative to wt, and further reduced after aspirin treatment PMID:32049589
